Gene list: PMC7299312-pgen.1008601.s013.xlsx-NUP Down All treatments-Unnamed 7
Species: Homo sapiens
Database: Enrichr library Rummagene signatures
Study: PMC7299312
Set type: gene sets mined from supplementary tables of open-access papers
Resource: https://rummagene.com/

Labelled down (54):
VPS37A, EPAS1, FAM171B, TSPYL2, SIPA1L1, FHL2, TCN2, SNURF, PYROXD2, MCTP1, ARL15, CACNA1C, FIGN, LIMCH1, TSHZ1, SMAD1, SNRPN, AADAT, MFAP4, GLT8D2, ARHGAP28, NARS2, TBL1XR1, PRKCA, FAM135A,
IFIT2, BEX2, MCM7, PIP4K2A, GSTM4, DNMBP, CCND1, CRABP2, KRT18, WEE1, SACS, TRANK1, EPB41L2, OXR1, CA11, IL17RD, FRMD6, CHST1, ZNF462, WLS, TGFB3, RPL15, HEG1, TFAP2A, BEX1,
HMGCS1, BDKRB2, PSIP1, RSPO3
